# GUCCAUG

Organism: Gallus gallus
Source: miEAA, miRBase Seed family mature

microRNAs (1):
gga-miR-146c-3p
